Set: BEN domain
Species: Homo sapiens
Database: Harmonizome dataset InterPro Predicted Protein Domain Annotations
Link: https://www.ebi.ac.uk/interpro/entry/IPR018379
Set type: protein domain
Association: protein-protein domain associations by sequence similarity to domain signatures
Measurement: association by computational motif search

Genes (9):
- BANP (BTG3 associated nuclear protein)
- BEND2 (BEN domain containing 2)
- BEND3 (BEN domain containing 3)
- BEND4 (BEN domain containing 4)
- BEND5 (BEN domain containing 5)
- BEND6 (BEN domain containing 6)
- BEND7 (BEN domain containing 7)
- NACC1 (nucleus accumbens associated 1)
- NACC2 (NACC family member 2)
